Relations of Homo sapiens MANBA in MSigDB transcription factor motif sets, through Pathway Commons

MANBA has its expression controlled by REPIN1; SP1; SREBF1.